GO term: embryo development ending in birth or egg hatching
Species: Macaca mulatta
Database: Gene Ontology annotations
Description: The process whose specific outcome is the progression of an embryo over time, from zygote formation until the end of the embryonic life stage. The end of the embryonic life stage is organism-specific and may be somewhat arbitrary; for mammals it is usually considered to be birth, for insects the hatching of the first instar larva from the eggshell.
Identifier: GO:0009792
Parent terms: is a embryo development; is a animal gross anatomical part developmental process
Child terms with annotated genes: chordate embryonic development (155); embryonic process involved in female pregnancy (2); fetal process involved in parturition (1)
Aspect: biological process
Evidence codes: IBA biological aspect of ancestor; IEA electronic annotation

Genes annotated directly (1):
- PAX1 (paired box 1): involved in, IBA

Genes annotated directly: involved in, IEA (5):
- CAMSAP3 (calmodulin regulated spectrin associated protein family member 3)
- RICTOR (RPTOR independent companion of MTOR complex 2)
- STOX2 (storkhead box 2)
- TGFB2 (transforming growth factor beta 2)
- UBR3 (ubiquitin protein ligase E3 component n-recognin 3)

Further genes annotated to more specific terms (157):
A0A1D5QGH4, A0A1D5QN46, A0A5F8A5A0, ADAM10, ALDH1A2, ARL13B, ARNT2, ASCL2, ATF2, ATP6AP2, BAP1, BCL10, BMP4, BMP7, BMPR1A, BMPR2, CASP8, CHD7, CHRD, CNOT1, CNOT2, CNOT3, COBL, COL1A1, COL2A1,
CRB2, CTNNB1, CUL4A, DACT1, DEAF1, DLL1, DLX1, DLX2, DLX3, DLX4, DLX5, DLX6, DSCAML1, DSP, DVL1, DYNC2I1, E2F7, E2F8, EDN1, EDNRA, EIF4A3, EMP2, FGFR2, FLCN, FOLR1,
FOXB1, FOXC1, FOXC2, FOXF1, FOXI3, FURIN, FUZ, GATA3, GCM1, GGNBP2, GRHL2, GRHL3, GSC, HAND1, HAND2, HDAC3, HES1, HEY2, HINFP, HORMAD1, HOXA1, HOXA11, HOXA2, HOXA3, HOXA4,
HOXB4, HOXB9, HOXC11, HOXC4, HOXC9, HOXD11, HOXD3, HOXD9, IGF2, IRX5, ISL1, KAT5, KBTBD8, KDM2B, KLHL12, LHX1, LRP2, LRP6, MARCKS, MEGF8, MESP1, MESP2, MTHFD1, MTHFD1L, NBN,
NIPBL, NKX3-1, NOG, NOLC1, NRBP1, OSR1, OXTR, PCSK5, PDGFRA, PHACTR4, PKD1, PKD2, PLK4, PLXNA2, PLXNB2, PPP2R3A, PRICKLE1, PTCH1, PTPRR, RALA, RBP4, RBPJ, RIPPLY3, SEMA3C, SEMA4C,
SIX1, SIX4, SOX11, SOX15, SOX9, SRF, SSBP3, SULF1, SULF2, TAF10, TBX18, TBX2, TBXT, TCOF1, TFAP2C, TFEB, TGFB1, TGFBR2, TLE6, TMED2, TMEM107, TRAF6, TRIM71, TRIP6, UCMA,
VASP, VPS54, WNT11, WNT5A, ZIC3, ZP3, ZPR1
